Transcription factor: OVOL2 (ovo like zinc finger 2)
Species: Homo sapiens
Database: ChEA3 tissue library, circulatory
Content: genes co-expressed with the factor in samples of this tissue

Co-expressed genes (300):
TRIML1, CLPSL2, PDZK1IP1, S100A2, RARRES2P6, VSTM1, WFDC2, UCN2, LRTM2, KREMEN2, MNX1, H2AB3, KRT8, CITED4, CD70, NBEAP3, LARGE2, FBXO2, PRSS22, ADGRB1, CSPG5, C1QL4, LSR, CATSPERZ, ARHGEF16,
UGT2B7, TMEM52, NCOR1P1, MT1JP, GALNT14, OTX1, CRYBG2, AC007325.4, MATN4, MANEAL, NOTUM, TERT, KCTD14, RASGEF1C, BRSK2, HUS1B, LRRN4, C1QL1, MAPK8IP2, CAMSAP3, GREP1, RHEBL1, MAD2L2, AP1M2, CCNO,
KHDC1L, C19orf33, KRT16, GRB7, SFN, CDRT15P10, GJB3, TINAG, SPINT2, HOXD11, BEGAIN, RAP1GAP, KRT32, KIRREL2, HOXC13, PDZD4, USP43, NEUROG2, TP73, CDC42BPG, KISS1R, SYP, RTN4R, CNFN, ENO1,
ZBED2, CATSPERQ, ZBED10P, MT1E, PLEKHG4B, TUBB8B, FAHD2B, GAD1, PHF21B, SMIM45, LBX1, LY6K, FAM241B, TGM4, H2AB2, CA10, ASPNAT, PROC, FAM43B, MYBL2, HSD17B10, HMSD, DMKN, ENTPD2, RECQL4,
INSM2, PKMYT1, RP1-34B20.4, HES6, PKP3, CDT1, KIF2C, FRG2JP, SLCO4A1, HENMT1, SEPTIN14P12, IRX2-DT, BAIAP2L1, PRR5-ARHGAP8, DUSP9, HMGB2P1, SLC48A1, KRT83, RPS6KA1, PQBP1, STRA13, NETO1, TRIM7, UBE2S, TRAIP,
TIMM17B, MT2A, APOBEC3B, DDX27, RIPK4, ZIC2, DRC10, NUDT1, RP11-501C14.7, ZNF593, CAPSL, PAX2, HSD11B2, FAM81A, COL26A1, E2F1, PRKCZ, CYP4F29P, RIMS3, TNNT1, EEF1A2, EVPL, DLX1, DBNDD2, CTAGE8,
ACTR5, RBM11, UBE2C, SPDEF, IGFL1, NSUN5, RP13-726E6.2, SSTR5, NELFCD, KRT18, FAM25A, FBXL16, AC254788.1, ITPKA, RIPPLY2, GSS, NMU, CTSV, RBFA, SYNGR3, RP11-149F8.3, WDR62, MISP, RP11-811I15.1, EGR4,
CYC1, BCL2L12, LHX1, NCAPH2, KIAA0319, POU5F1, AC090945.1, LY6D, CFAP144, GPRIN1, ROPN1L, CIB2, CHMP1A, RAB19, PAFAH1B3, TMEM191B, E2F2, MST1R, F8A1, DLL3, GRIN2C, TK1, CORT, CLDN9, SYT8,
LRRC61, PIMREG, DISP3, MAP7, COCH, CDK5R2, AUNIP, SLC29A2, XK, SACK1B, ADRM1, MCIDAS, SPATA33, S100A6, GPR3, LLGL2, PADI1, TOMM40, SERPINA6, CFAP73, IL22RA1, PPFIA3, F12, PLP2, SUV39H1,
ADM5, CDCA5, ACD, GPRC5D, LAGE3, MTG2, CDK5RAP1, OR2B6, HNF1B, TIGD3, ALG1L1P, C11orf86, HKDC1, SMIM24, SLC26A10P, ADORA1, KRTAP2-4, EPHA6, TUBB8, MT1XP1, CTNNBL1, STK32C, ELF3, TMEM40, HSPBP1,
AKR7A3, ELFN1, MVD, IFNLR1, RP4-800M22.1, NRG2, WWC1, RHOF, RP11-392E22.9, ABCC6P2, SNRPB, BOP1, KLF14, CLDN1, ZNF602P, ACOT1, FAM156B, TMEM89, WRAP53, DNAAF3, ACAA2, DHDH, HAPLN2, BRD9, CLPTM1L,
ATAD3B, OTP, EBI3, ATOH7, KCNN4, PDF, ADISSP, FAM209A, CTD-2545M3.6, CCNE1, RRP1, WWOX, H2AX, ISYNA1, RPL8, ECI1, SMKR1, AURKB, RRP9, HORMAD1, AC004556.1, SAC3D1, RHOV, UQCRC1, FOXRED1
